# DNA strand elongation

Organism: Canis lupus familiaris
Source: Gene Ontology annotations
Aspect: biological process
Evidence codes: IEA electronic annotation

The DNA metabolic process in which an existing DNA strand is extended by activities including the addition of nucleotides to the 3' end of the strand.

Genes annotated directly (1):
- TERT (telomerase reverse transcriptase): involved in, IEA

Further genes annotated to more specific terms (18):
A0A8I3S3G2, DCLRE1B, DNA2, GINS1, LIG1, LIG3, MCM3, MCM4, MCM7, MRE11, PCNA, POLA1, POLD2, POLD3, POLE, POLE3, RAD50, RFC3

Identifier: GO:0022616
Parent terms: is a DNA metabolic process
Child terms with annotated genes: DNA strand elongation involved in DNA replication (15); telomeric 3' overhang formation (3)
